asymmetric Golgi ribbon formation (GO:0090164)
Homo sapiens, miEAA, GO Annotations indirect mature

microRNAs (80):
- hsa-miR-1-3p
- hsa-miR-106a-3p
- hsa-miR-1269a
- hsa-miR-1269b
- hsa-miR-1273h-5p
- hsa-miR-1288-5p
- hsa-miR-1299
- hsa-miR-134-5p
- hsa-miR-149-3p
- hsa-miR-155-5p
- hsa-miR-1827
- hsa-miR-1910-3p
- hsa-miR-193b-3p
- hsa-miR-204-5p
- hsa-miR-211-5p
- hsa-miR-302c-5p
- hsa-miR-30b-3p
- hsa-miR-30c-1-3p
- hsa-miR-30c-2-3p
- hsa-miR-3126-5p
- hsa-miR-320b
- hsa-miR-335-5p
- hsa-miR-3529-3p
- hsa-miR-3614-5p
- hsa-miR-3649
- hsa-miR-3680-3p
- hsa-miR-3689a-3p
- hsa-miR-3689b-3p
- hsa-miR-3689c
- hsa-miR-378j
- hsa-miR-3938
- hsa-miR-4257
- hsa-miR-4482-3p
- hsa-miR-450b-5p
- hsa-miR-4514
- hsa-miR-4520-2-3p
- hsa-miR-4529-3p
- hsa-miR-4692
- hsa-miR-4728-5p
- hsa-miR-4752
- hsa-miR-4755-5p
- hsa-miR-4780
- hsa-miR-4782-5p
- hsa-miR-5006-3p
- hsa-miR-5009-5p
- hsa-miR-507
- hsa-miR-516b-5p
- hsa-miR-543
- hsa-miR-557
- hsa-miR-5584-3p
- hsa-miR-5706
- hsa-miR-623
- hsa-miR-6500-3p
- hsa-miR-6511a-5p
- hsa-miR-6779-5p
- hsa-miR-6780a-5p
- hsa-miR-6780b-3p
- hsa-miR-6785-5p
- hsa-miR-6788-5p
- hsa-miR-6799-5p
- hsa-miR-6801-5p
- hsa-miR-6808-5p
- hsa-miR-6832-3p
- hsa-miR-6833-5p
- hsa-miR-6839-5p
- hsa-miR-6847-5p
- hsa-miR-6861-3p
- hsa-miR-6873-5p
- hsa-miR-6875-5p
- hsa-miR-6881-3p
- hsa-miR-6883-5p
- hsa-miR-6893-5p
- hsa-miR-7106-5p
- hsa-miR-7159-3p
- hsa-miR-7847-3p
- hsa-miR-7850-5p
- hsa-miR-8058
- hsa-miR-877-3p
- hsa-miR-887-5p
- hsa-miR-940
